Influenza A virus (A/Leningrad/134/47/1957(H2N2)): curated Gene Ontology annotations
Source: UniProt-GOA
Evidence codes: ISS sequence or structural similarity

host cell cytoplasm (cellular component, GO:0030430)
- PA (Protein PA-X): located in, ISS

host cell nucleus (cellular component, GO:0042025)
- PA: located in, ISS
